Organism: Rattus norvegicus
Source: Rat Genome Database disease ontology annotations
Evidence codes: ISO sequence orthology

Genes annotated directly (1):
- Nf1 (neurofibromin 1): ISO from OMIM; ISO from ClinVar PMID:10094256

Disease: Watson syndrome
A RASopathy characterized by pulmonic stenosis, cafe-au-lait macules, decreased intellectual ability, and short stature that has material basis in heterozygous mutation in the NF1 gene on chromosome 17q11.2.
Identifier: DOID:0070483
Synonyms: cafe-au-lait macules with pulmonary stenosis; cafe-au-lait spots with pulmonic stenosis; WTSN
Parent terms: is a autosomal dominant disease; is a RASopathy; is a pulmonary valve stenosis; is a Cafe-au-Lait Spots; is a Dwarfism
